# ITP metabolic process

Organism: Xenopus laevis
Source: Gene Ontology annotations
Aspect: biological process
Evidence codes: IEA electronic annotation

The chemical reactions and pathways involving ITP, inosine triphosphate.

Genes annotated directly: acts upstream of or within, IEA (4):
ak3.S, ak4.L, ak3.L, ak4.S

Identifier: GO:0046041
Synonyms: ITP metabolism
Parent terms: is a nucleoside triphosphate metabolic process; is a purine ribonucleotide metabolic process; is a purine ribonucleoside triphosphate metabolic process
